Organism: Sus scrofa
Source: Gene Ontology annotations
Aspect: molecular function
Evidence codes: IEA electronic annotation

Genes annotated directly (1):
- GCAT: enables, IEA

GO term: glycine C-acetyltransferase activity
Catalysis of the reaction: acetyl-CoA + glycine = L-2-amino-3-oxobutanoate + CoA.
Identifier: GO:0008890
Parent terms: is a C-acetyltransferase activity; is a amino acid acyltransferase activity
